Organism: Homo sapiens
Source: GenCC gene-disease validity submissions

Genes (2):
- PRPH2 (peripherin 2): supportive (autosomal dominant, Orphanet) PMID:8485575
- RLBP1 (retinaldehyde binding protein 1): supportive (autosomal dominant, Orphanet) PMID:10102299 PMID:15234312

Disease: retinitis punctata albescens
Identifier: MONDO:0018877
